Relations of Homo sapiens ZEB1 in curated interaction databases, through Pathway Commons

ZEB1 interacts with ACD (BIND) [PMID 15674322]; AHCYL1 (BioGRID) [PMID 34462429]; AHCYL2 (BioGRID) [PMID 34462429]; AIFM1 (BioGRID) [PMID 34462429]; APEX1 (BioGRID) [PMID 28986522]; ATM (BioGRID) [PMID 25086746]; C1QBP (BioGRID) [PMID 34462429]; CAD (BioGRID) [PMID 34462429]; CBX3 (BioGRID) [PMID 34079125]; CDH1 (BIND) [PMID 15674322]; CDH13 (BIND) [PMID 15674322]; CDK6 (IntAct/BioGRID) [PMID 22094256]; CENPN (BIND) [PMID 15674322]; CHEK1 (BioGRID) [PMID 25086746]; CHFR (BioGRID) [PMID 34462429]; CKAP4 (BioGRID) [PMID 34462429]; COPS5 (BioGRID) [PMID 28479251]; CREBBP (BioGRID) [PMID 12743039]; CSNK2A1 (BioGRID) [PMID 34462429]; CTBP1 (IntAct/BioGRID/HPRD) [PMID 10359772, 10567582, 17967884, 25086746, 26186194, 28514442 and 6 more]; CTBP2 (BioGRID/HPRD) [PMID 9724649, 10359772, 10567582, 19754958, 25086746, 34462429 and 1 more]; CTF1 (BIND) [PMID 15674322]; CUL4B (BioGRID) [PMID 34026424]; DAP3 (BioGRID) [PMID 34462429]; DCAF15 (IntAct/BioGRID) [PMID 26186194, 28514442, 33833131].
ZEB1 interacts with DDX1 (BioGRID) [PMID 34462429]; DDX17 (BioGRID) [PMID 34462429]; DDX21 (BioGRID) [PMID 34462429]; DDX5 (BioGRID) [PMID 34462429]; DECR2 (BIND) [PMID 15674322]; DHX9 (BioGRID) [PMID 34462429]; DRAP1 (BioGRID/HPRD) [PMID 9418848]; E4F1 (BioGRID) [PMID 34462429]; EEF1A2 (BioGRID) [PMID 34462429]; ELF2 (IntAct/BioGRID) [PMID 35140242]; ELOB (BioGRID) [PMID 31253590]; EMD (BioGRID) [PMID 34462429]; EN1 (IntAct/BioGRID) [PMID 35140242]; EP300 (BioGRID/HPRD) [PMID 12743039, 22384255]; EWSR1 (BioGRID) [PMID 24999758]; FAM234A (BIND) [PMID 15674322]; FEV (IntAct/BioGRID) [PMID 35140242]; FOXL1 (IntAct/BioGRID) [PMID 35140242]; G3BP1 (BioGRID) [PMID 34462429]; G3BP2 (BioGRID) [PMID 34462429]; GATA2 (IntAct/BioGRID) [PMID 35140242]; GNL3 (BioGRID) [PMID 34462429]; GTF2A1 (BioGRID) [PMID 22939629]; GTPBP1 (BioGRID) [PMID 34462429]; H1-10 (BioGRID) [PMID 34462429].
ZEB1 interacts with H2BC10 (BioGRID) [PMID 34079125]; H2BC4 (BioGRID) [PMID 34079125]; H2BC6 (BioGRID) [PMID 34079125]; H2BC7 (BioGRID) [PMID 34079125]; H2BC8 (BioGRID) [PMID 34079125]; HDAC1 (BioGRID) [PMID 35271311]; HDAC2 (IntAct/BioGRID) [PMID 26949739, 35271311]; HNF1B (IntAct/BioGRID) [PMID 35140242]; HNRNPF (BioGRID) [PMID 34462429]; HNRNPM (BioGRID) [PMID 34462429]; HNRNPR (BioGRID) [PMID 34462429]; HNRNPU (BioGRID) [PMID 34462429]; HSPA1A (BioGRID) [PMID 34462429]; HSPA1B (BioGRID) [PMID 34462429]; HSPA1L (BioGRID) [PMID 34462429]; HSPA4 (BioGRID) [PMID 34462429]; HSPA5 (BioGRID) [PMID 34462429]; HSPA7 (BioGRID) [PMID 34462429]; HSPA8 (BioGRID) [PMID 34462429]; HSPA9 (BioGRID) [PMID 34462429]; HSPH1 (BioGRID) [PMID 34462429]; IFNL1 (IntAct) [PMID 22058416]; IGF2BP1 (BioGRID) [PMID 34462429]; ILF2 (BioGRID) [PMID 34462429]; ILF3 (BioGRID) [PMID 34462429].
ZEB1 interacts with INTS10 (BioGRID) [PMID 34462429]; INTS13 (BioGRID) [PMID 34462429]; INTS14 (BioGRID) [PMID 34462429]; INTS15 (BioGRID) [PMID 34462429]; IPO8 (BioGRID) [PMID 34462429]; ITGAX (BIND) [PMID 15674322]; KAT5 (BioGRID/HPRD) [PMID 11275565]; KDM1A (BioGRID) [PMID 34462429]; KLF12 (IntAct/BioGRID) [PMID 35140242]; KLF3 (IntAct/BioGRID) [PMID 35140242]; KLF8 (IntAct/BioGRID) [PMID 35140242]; LHX6 (IntAct/BioGRID) [PMID 35140242]; LUC7L (BIND) [PMID 15674322]; MMP2 (BIND) [PMID 15674322]; MPG (BIND) [PMID 15674322]; MPHOSPH8 (BioGRID) [PMID 25870236]; MRPS27 (BioGRID) [PMID 34462429]; MRPS35 (BioGRID) [PMID 34462429]; MT2A (BIND) [PMID 15674322]; MT3 (BIND) [PMID 15674322]; MVP (BIND) [PMID 15674322]; MYB (IntAct/BioGRID) [PMID 35140242]; MYOD1 (IntAct/BioGRID) [PMID 35140242]; NAP1L1 (BioGRID) [PMID 34462429]; NCL (BioGRID) [PMID 34462429].
ZEB1 interacts with NFIX (IntAct/BioGRID) [PMID 35140242]; NHLH1 (IntAct/BioGRID) [PMID 35140242]; NPM1 (BioGRID) [PMID 34462429]; NPRL3 (BIND) [PMID 15674322]; NUP50 (BioGRID) [PMID 34079125]; NUPR1 (BIND) [PMID 15674322]; PABPC1 (BioGRID) [PMID 34462429]; PAN2 (BioGRID) [PMID 29119051]; PARP1 (BioGRID) [PMID 34079125, 34462429]; PAX6 (IntAct/BioGRID) [PMID 35140242]; PAX7 (IntAct/BioGRID) [PMID 35140242]; PGAP6 (BIND) [PMID 15674322]; PKD1 (BIND) [PMID 15674322]; POLR3K (BIND) [PMID 15674322]; PPM1G (BioGRID) [PMID 34462429]; PPP2R1A (BioGRID) [PMID 34462429]; PRDX1 (BioGRID) [PMID 34462429]; PRKDC (BioGRID) [PMID 34462429]; PRSS8 (BIND) [PMID 15674322]; PTCD3 (BioGRID) [PMID 34462429]; RARA (BioGRID) [PMID 34462429]; RBBP4 (BioGRID) [PMID 35271311]; RHBDF1 (BIND) [PMID 15674322]; RNF4 (BioGRID) [PMID 29180619]; RNH1 (BioGRID) [PMID 34462429].
ZEB1 interacts with RPL14 (BioGRID) [PMID 34462429]; RPL23A (BioGRID) [PMID 34462429]; RPL3 (BioGRID) [PMID 34462429]; RPL4 (BioGRID) [PMID 34462429]; RPL6 (BioGRID) [PMID 34462429]; RPL7 (BioGRID) [PMID 34462429]; RPL7A (BioGRID) [PMID 34462429]; RPLP0 (BioGRID) [PMID 34462429]; RPLP1 (BioGRID) [PMID 34462429]; RPS13 (BioGRID) [PMID 34462429]; RPS14 (BioGRID) [PMID 34462429]; RPS15A (BioGRID) [PMID 34462429]; RPS16 (BioGRID) [PMID 34462429]; RPS18 (BioGRID) [PMID 34462429]; RPS2 (BioGRID) [PMID 34462429]; RPS3 (BioGRID) [PMID 34462429]; RPS3A (BioGRID) [PMID 34462429]; RPS4X (BioGRID) [PMID 34462429]; RPS6 (BioGRID) [PMID 34462429]; RPS8 (BioGRID) [PMID 34462429]; RPS9 (BioGRID) [PMID 34462429]; RTCB (BioGRID) [PMID 34462429]; RTRAF (BioGRID) [PMID 34462429]; SERBP1 (BioGRID) [PMID 34462429]; SERPINH1 (BioGRID) [PMID 17546044].
ZEB1 interacts with SIRT1 (BioGRID) [PMID 22249256, 25086746, 25870236, 34462429]; SLC25A13 (BioGRID) [PMID 34462429]; SLC25A3 (BioGRID) [PMID 34462429]; SLC25A5 (BioGRID) [PMID 34462429]; SLC25A6 (BioGRID) [PMID 34462429]; SMAD1 (BioGRID) [PMID 12743038]; SMAD2 (BioGRID/HPRD) [PMID 12743038]; SMAD3 (BioGRID/HPRD) [PMID 12743038, 20514018]; SMAD6 (BioGRID) [PMID 20514018]; SMAD7 (BioGRID) [PMID 20514018]; SMARCA4 (BioGRID) [PMID 20418909]; SOX2 (BioGRID) [PMID 21532573]; SRF (IntAct) [PMID 35016035]; SSB (BioGRID) [PMID 34462429]; STK38L (IntAct) [PMID 30108113]; SYNCRIP (IntAct/BioGRID) [PMID 26496610, 34462429]; TCP1 (BioGRID) [PMID 34462429]; TEAD1 (IntAct/BioGRID) [PMID 35140242]; TELO2 (BIND) [PMID 15674322]; TERF2IP (BioGRID) [PMID 34079125]; TNRC6A (BIND) [PMID 15674322]; TP53 (BioGRID) [PMID 32807901, 34462429]; TP53BP1 (IntAct/BioGRID) [PMID 29656893]; TRIM26 (BioGRID) [PMID 33649471]; TRIM67 (BioGRID) [PMID 36215168].
ZEB1 interacts with TUBA4A (BioGRID) [PMID 34462429]; TUBB4B (BioGRID) [PMID 34462429]; TUFM (BioGRID) [PMID 34462429]; UBE2I (BIND) [PMID 15674322]; UBE2O (BioGRID) [PMID 34462429]; UBR4 (BioGRID) [PMID 22939629]; UCHL3 (BioGRID) [PMID 29119051]; USP10 (BioGRID) [PMID 29119051]; USP13 (BioGRID) [PMID 29119051]; USP18 (BioGRID) [PMID 34743935]; USP26 (BioGRID) [PMID 29119051]; USP29 (BioGRID) [PMID 29119051]; USP42 (BioGRID) [PMID 29119051]; USP43 (BioGRID) [PMID 33391437]; USP51 (BioGRID) [PMID 29119051, 32296027, 32468048]; USP53 (BioGRID) [PMID 29119051]; USP54 (BioGRID) [PMID 29119051]; USP7 (BioGRID) [PMID 25086746, 29119051, 34462429]; VCPIP1 (BioGRID) [PMID 29119051]; WWP2 (BIND) [PMID 15674322]; XRCC5 (BioGRID) [PMID 34462429]; XRCC6 (BioGRID) [PMID 34462429]; YBX1 (BioGRID) [PMID 34462429]; YBX3 (BioGRID) [PMID 34462429]; ZMIZ1 (BioGRID) [PMID 26522984].
ZEB1 interacts with ZNF267 (BIND) [PMID 15674322]; ZNF516 (BioGRID) [PMID 34462429]; ZRANB1 (BioGRID) [PMID 35944360].
ZEB1 is in a complex with CBX4 (CORUM) [PMID 12700765]; CDYL (CORUM) [PMID 12700765]; CTBP1 (CORUM) [PMID 12700765]; CTBP2 (CORUM) [PMID 12700765]; EHMT1 (CORUM) [PMID 12700765]; EHMT2 (CORUM) [PMID 12700765]; HDAC1 (CORUM) [PMID 12700765]; HDAC2 (CORUM) [PMID 12700765]; KDM1A (CORUM) [PMID 12700765]; LCOR (CORUM) [PMID 12700765]; RCOR1 (CORUM) [PMID 12700765]; RCOR3 (CORUM) [PMID 12700765]; RREB1 (CORUM) [PMID 12700765]; ZEB2 (CORUM) [PMID 12700765]; ZNF217 (CORUM) [PMID 12700765]; ZNF516 (CORUM) [PMID 12700765].